Organism: Homo sapiens
Source: Enrichr library CellMarker Augmented 2021
Set type: marker genes of a cell type
Resource: http://biocc.hrbmu.edu.cn/CellMarker/

Genes (101):
- A2M (alpha-2-macroglobulin)
- ABCA6 (ATP binding cassette subfamily A member 6)
- ABCA8 (ATP binding cassette subfamily A member 8)
- ABCA9 (ATP binding cassette subfamily A member 9)
- ABI3BP (ABI family member 3 binding protein)
- ACKR1 (atypical chemokine receptor 1 (Duffy blood group))
- ACVRL1 (activin A receptor like type 1)
- ADCY4 (adenylate cyclase 4)
- ADGRF5 (adhesion G protein-coupled receptor F5)
- ADGRL4 (adhesion G protein-coupled receptor L4)
- ADH1B (alcohol dehydrogenase 1B (class I), beta polypeptide)
- AEBP1 (AE binding protein 1)
- ANGPT2 (angiopoietin 2)
- APLNR (apelin receptor)
- AQP1 (aquaporin 1 (Colton blood group))
- ARHGEF15 (Rho guanine nucleotide exchange factor 15)
- BCL6B (BCL6B transcription repressor)
- C1QA (complement C1q A chain)
- C1QB (complement C1q B chain)
- C1QC (complement C1q C chain)
- C7 (complement C7)
- CALCRL (calcitonin receptor like receptor)
- CCL14 (C-C motif chemokine ligand 14)
- CCL21 (C-C motif chemokine ligand 21)
- CD163 (CD163 molecule)
- CD34 (CD34 molecule)
- CD93 (CD93 molecule)
- CDH5 (cadherin 5)
- CFH (complement factor H)
- CLDN5 (claudin 5)
- CLEC14A (C-type lectin domain containing 14A)
- CLEC1A (C-type lectin domain family 1 member A)
- COL15A1 (collagen type XV alpha 1 chain)
- COX4I2 (cytochrome c oxidase subunit 4I2)
- CPA3 (carboxypeptidase A3)
- DCN (decorin)
- DPT (dermatopontin)
- ECSCR (endothelial cell surface expressed chemotaxis and apoptosis regulator)
- EMCN (endomucin)
- ERG (ETS transcription factor ERG)
- ESAM (endothelial cell adhesion molecule)
- FGD5 (FYVE, RhoGEF and PH domain containing 5)
- FHL5 (four and a half LIM domains 5)
- FLI1 (Fli-1 proto-oncogene, ETS transcription factor)
- FLT1 (fms related receptor tyrosine kinase 1)
- FOLR2 (folate receptor beta)
- GGT5 (gamma-glutamyltransferase 5)
- GIMAP4 (GTPase, IMAP family member 4)
- GIMAP5 (GTPase, IMAP family member 5)
- GIMAP6 (GTPase, IMAP family member 6)
- GIMAP7 (GTPase, IMAP family member 7)
- GIMAP8 (GTPase, IMAP family member 8)
- GJA4 (gap junction protein alpha 4)
- GPIHBP1 (glycosylphosphatidylinositol anchored high density lipoprotein binding protein 1)
- GPR4 (G protein-coupled receptor 4)
- HLA-DPA1 (major histocompatibility complex, class II, DP alpha 1)
- HLA-DPB1 (major histocompatibility complex, class II, DP beta 1)
- ITIH5 (inter-alpha-trypsin inhibitor heavy chain 5)
- LAPTM5 (lysosomal protein transmembrane 5)
- LCP2 (lymphocyte cytosolic protein 2)
- LRRC32 (leucine rich repeat containing 32)
- LYVE1 (lymphatic vessel endothelial hyaluronan receptor 1)
- MCAM (melanoma cell adhesion molecule)
- MGP (matrix Gla protein)
- MMRN1 (multimerin 1)
- MMRN2 (multimerin 2)
- MRC1 (mannose receptor C-type 1)
- MS4A4A (membrane spanning 4-domains A4A)
- MS4A6A (membrane spanning 4-domains A6A)
- MYCT1 (MYC target 1)
- MYH11 (myosin heavy chain 11)
- NOTCH4 (notch receptor 4)
- PCDH12 (protocadherin 12)
- PECAM1 (platelet and endothelial cell adhesion molecule 1)
- PLN (phospholamban)
- PLVAP (plasmalemma vesicle associated protein)
- PLXDC1 (plexin domain containing 1)
- PODN (podocan)
- PRELP (proline and arginine rich end leucine rich repeat protein)
- PTPRB (protein tyrosine phosphatase receptor type B)
- PTPRC (protein tyrosine phosphatase receptor type C)
- RAMP3 (receptor activity modifying protein 3)
- RASGRP3 (RAS guanyl releasing protein 3)
- RHOJ (ras homolog family member J)
- RNASE1 (ribonuclease A family member 1, pancreatic)
- ROBO4 (roundabout guidance receptor 4)
- S1PR1 (sphingosine-1-phosphate receptor 1)
- SELE (selectin E)
- SELP (selectin P)
- SHE (Src homology 2 domain containing E)
- SHROOM4 (shroom family member 4)
- SPARCL1 (SPARC like 1)
- STAB1 (stabilin 1)
- TDRD10 (tudor domain containing 10)
- TEK (TEK receptor tyrosine kinase)
- TIE1 (tyrosine kinase with immunoglobulin like and EGF like domains 1)
- VSIG4 (V-set and immunoglobulin domain containing 4)
- VWF (von Willebrand factor)
- ZEB2 (zinc finger E-box binding homeobox 2)
- ZNF366 (zinc finger protein 366)
- ZNF662 (zinc finger protein 662)

Gene list: Dental Pulp Stem cell:Deciduous Tooth
